skeletal muscle thin filament assembly
Rattus norvegicus, Gene Ontology annotations

The aggregation, arrangement and bonding together of proteins to form the actin-based thin filaments of myofibrils in skeletal muscle.

Identifier: GO:0030240
Parent terms: is a actin filament organization; part of skeletal myofibril assembly
Aspect: biological process
Evidence codes: IBA biological aspect of ancestor; IEA electronic annotation; ISO sequence orthology; ISS sequence or structural similarity

Genes annotated directly (6):
- Acta1 (actin, alpha 1, skeletal muscle): involved in, ISS; IBA; ISO
- Actc1 (actin, alpha, cardiac muscle 1): acts upstream of or within, ISO
- Lmod3 (leiomodin 3): involved in, IEA; ISO
- Prox1 (prospero homeobox 1): involved in, IEA; ISO
- Tcap (titin-cap): involved in, ISO
- Ttn (titin): involved in, ISO
